Organism: Mus musculus
Source: Enrichr library MGI Mammalian Phenotype 2017
Set type: genes associated with a phenotype

Genes (9):
Acbd5, Agap1, Arhgef1, Clpp, Cog6, Duoxa2, Galnt18, Gmds, Tead3

Set: MP:0013022 increased Ly6C high monocyte number
